RCOR3
Homo sapiens, Harmonizome dataset Pathway Commons Protein-Protein Interactions

REST corepressor 3.  (NCBI Entrez Gene Database, 55758)

Link: http://www.ncbi.nlm.nih.gov/gene/55758
Set type: interacting protein
Association: protein-protein associations from low-throughput or high-throughput protein-protein interaction data
Measurement: association by data aggregation

Genes (229):
TTN, PABIR2, GLCCI1, EML3, DNTTIP1, PPP2CB, ARID4A, ZNF592, PFDN5, LMNA, NRXN3, TRMT61A, VBP1, XYLT1, MLH3, HMG20B, AMOTL2, GATAD2B, CHD3, DOCK7, TXNDC5, MIER1, RCOR1, EHMT2, RB1,
DYNC2I2, NARS1, SUMO2, MTPAP, STRN, NEK9, ADH5, HMMR, CCT6A, ZNF827, SDK1, BCL11A, CTTNBP2NL, GSE1, DYNC1I2, MASTL, MOB4, DYNC1H1, MIDEAS, GPHN, HDAC3, MBD3, IL4R, STRN4, SACK1D,
ZNF687, ZMYM4, BBX, UBC, SPATA31E1, SKP1, ZNF609, ADNP, SAP130, ACTL6A, GATAD1, CAVIN3, DYNLRB1, PTPN14, ING1, IPO5, ARSB, TRAF2, KPNA1, ASPM, NAV2, KRT15, PFDN2, KANK1, PHF12,
IKZF1, RCOR2, IK, TUBA4A, WDR5, TLK1, TBL1XR1, KNSTRN, KPNA6, ELAVL1, KIF25, MFGE8, DCAF7, AMBRA1, RBBP4, MTA1, RIN3, SIN3A, SUDS3, PFDN6, CDK2AP2, MAX, CSNK2B, ARID4B, SPEG,
MORC3, SRRM2, CDK2AP1, BRMS1L, ZNF217, ZMYND8, HMG20A, EHMT1, CCT7, CREB3L2, MPO, AGGF1, LRPPRC, LTF, DYNC1LI1, MICALL2, SEC31B, ZNF521, IKZF3, XDH, ANKRD11, SCO2, ERBIN, DYNLL1, CCT2,
MIPEP, PWWP2A, FBXO30, SAP30L, HSPA8, NINL, IQCE, CNMD, GPS2, RREB1, BCL11B, PDCD10, TULP3, ROBO2, ZNF516, CCT8, HDAC2, ATAD3B, ZBTB2, NECAB2, PPP2R1A, PDZD2, KDM5A, MIER3, APP,
SPAG5, IKZF2, CSNK2A1, RAB11FIP5, SINHCAF, MTA2, TRERF1, KNDC1, ZMYM3, CEP70, BRMS1, PPP2CA, SIN3B, KPNA4, MBD2, KANK2, HDIP1, LMO7, ACADM, RIMS2, YWHAQ, ZMYM2, TCP1, UBA52, MTA3,
SAP30, CTBP1, NCOR1, ARID5B, CIZ1, ING2, DNAJA1, SNRNP70, PIP, STRIP1, CSPP1, ARB2A, NCOR2, RBBP7, KPNA3, DYNC2I1, MIER2, DYNLL2, BEND3, PIGR, IFFO2, TBL1X, HDAC1, DYNC1LI2, TP53BP1,
APPL1, DEFA1, EMSY, TLK2, TNRC18, WIZ, MYC, TUT4, RERE, STRN3, PHF21A, CCT5, GATAD2A, CAVIN1, KDM1A, CEP170, IDH2, CCT4, ESD, ZNF512B, ANKRD12, CCT3, CHD4, TRPS1, CDYL,
NLRX1, PRKAR2A, FBXO38, STK25
